Disease: esophageal carcinoma
Species: Rattus norvegicus
Database: Alliance of Genome Resources disease annotations
Description: A esophageal cancer that has material basis in abnormally proliferating cells derives from epithelial cells.
Identifier: DOID:1107
Synonyms: cancer of esophagus; cancer of oesophagus; carcinoma of esophagus; carcinoma of oesophagus; esophageal carcinoma, somatic
Parent terms: is a carcinoma; is a esophageal cancer
Child terms with annotated genes: esophagus squamous cell carcinoma (106); esophagus adenocarcinoma (43); esophagus small cell carcinoma (1)
Evidence codes: IEA electronic annotation

Associated genes (7):
- Akt1 (AKT serine/threonine kinase 1): implicated via orthology, IEA based on AKT1 (Hsa)
- Stat3 (signal transducer and activator of transcription 3): implicated via orthology, IEA based on STAT3 (Hsa)
- Acod1 (aconitate decarboxylase 1): marker via orthology, IEA based on ACOD1 (Hsa)
- Jak2 (Janus kinase 2): implicated via orthology, IEA based on JAK2 (Hsa)
- Slc7a5 (solute carrier family 7 member 5): marker via orthology, IEA based on SLC7A5 (Hsa)
- Htra1 (HtrA serine peptidase 1): marker via orthology, IEA based on HTRA1 (Hsa)
- Grb7 (growth factor receptor bound protein 7): marker via orthology, IEA based on GRB7 (Hsa)

Further genes annotated to more specific terms (134):
- Abl1 (ABL proto-oncogene 1, non-receptor tyrosine kinase)
- Arid1a (AT-rich interaction domain 1A)
- Atm (ATM serine/threonine kinase)
- Axin1 (axin 1)
- Azgp1 (alpha-2-glycoprotein 1, zinc-binding)
- Azin1 (antizyme inhibitor 1)
- Bcl2 (BCL2, apoptosis regulator)
- Becn1 (beclin 1)
- Birc3 (baculoviral IAP repeat-containing 3)
- Bmi1 (BMI1 proto-oncogene, polycomb ring finger)
- Bmp6 (bone morphogenetic protein 6)
- Brca1 (BRCA1, DNA repair associated)
- Brca2 (BRCA2, DNA repair associated)
- Bst2 (bone marrow stromal cell antigen 2)
- Ca12 (carbonic anhydrase 12)
- Calr (calreticulin)
- Casp8 (caspase 8)
- Cbx8 (chromobox 8)
- Cdc5l (cell division cycle 5-like)
- Cdkn2b (cyclin-dependent kinase inhibitor 2B)
- Chrna5 (cholinergic receptor nicotinic alpha 5 subunit)
- Chrna7 (cholinergic receptor nicotinic alpha 7 subunit)
- Chrnb4 (cholinergic receptor nicotinic beta 4 subunit)
- Clptm1l (CLPTM1-like)
- Col14a1 (collagen type XIV alpha 1 chain)
- Ctsb (cathepsin B)
- Cxcr4 (C-X-C motif chemokine receptor 4)
- Cyp19a1 (cytochrome P450, family 19, subfamily a, polypeptide 1)
- Cyp1a1 (cytochrome P450, family 1, subfamily a, polypeptide 1)
- Cyp1b1 (cytochrome P450, family 1, subfamily b, polypeptide 1)
- Cyp24a1 (cytochrome P450, family 24, subfamily a, polypeptide 1)
- Cyp26a1 (cytochrome P450, family 26, subfamily a, polypeptide 1)
- Dab2ip (DAB2 interacting protein)
- Dcc (DCC netrin 1 receptor)
- Dnmt3b (DNA methyltransferase 3 beta)
- Dpp4 (dipeptidylpeptidase 4)
- Efnb2 (ephrin B2)
- Egfr (epidermal growth factor receptor)
- Ehmt1 (euchromatic histone lysine methyltransferase 1)
- Ehmt2 (euchromatic histone lysine methyltransferase 2)
- Emx2 (empty spiracles homeobox 2)
- Epb41l3 (erythrocyte membrane protein band 4.1-like 3)
- Ephb4 (EPH receptor B4)
- Erbb4 (erb-b2 receptor tyrosine kinase 4)
- Ercc1 (ERCC excision repair 1, endonuclease non-catalytic subunit)
- Ezh2 (enhancer of zeste 2 polycomb repressive complex 2 subunit)
- Fanca (FA complementation group A)
- Fap (fibroblast activation protein, alpha)
- Fas (Fas cell surface death receptor)
- Fat1 (FAT atypical cadherin 1)
- Fes (FES proto-oncogene, tyrosine kinase)
- Fgfr4 (fibroblast growth factor receptor 4)
- Foxa1 (forkhead box A1)
- Foxp1 (forkhead box P1)
- Fubp1 (far upstream element binding protein 1)
- Ghrl (ghrelin and obestatin prepropeptide)
- Gpx3 (glutathione peroxidase 3)
- Gpx7 (glutathione peroxidase 7)
- Gstm1 (glutathione S-transferase mu 1)
- Gstm2 (glutathione S-transferase mu 2)
- Gstp1 (glutathione S-transferase pi 1)
- Gstt1 (glutathione S-transferase theta 1)
- Hoxb7 (homeo box B7)
- Idh2 (isocitrate dehydrogenase (NADP(+)) 2)
- Junb (JunB proto-oncogene, AP-1 transcription factor subunit)
- Kat2b (lysine acetyltransferase 2B)
- Kdm4c (lysine demethylase 4C)
- Kdm5b (lysine demethylase 5B)
- Kdm6a (lysine demethylase 6A)
- Kdr (kinase insert domain receptor)
- Kmt2c (lysine methyltransferase 2C)
- Kmt2d (lysine methyltransferase 2D)
- Krt14 (keratin 14)
- Krt16 (keratin 16)
- Krt7 (keratin 7)
- Lzts1 (leucine zipper tumor suppressor 1)
- Map3k1 (mitogen-activated protein kinase kinase kinase 1)
- Mbd4 (methyl-CpG binding domain 4 DNA glycosylase)
- Mgmt (O-6-methylguanine-DNA methyltransferase)
- Mir10a (microRNA 10a)
- Mir127 (microRNA 127)
- Mir193a (microRNA 193a)
- Mir21 (microRNA 21)
- Mir31 (microRNA 31)
- Mir494 (microRNA 494)
- Mlh1 (mutL homolog 1)
- Mmp1 (matrix metallopeptidase 1)
- Mmp12 (matrix metallopeptidase 12)
- Mmp14 (matrix metallopeptidase 14)
- Mmp1b (matrix metallopeptidase 1b (interstitial collagenase))
- Mmp2 (matrix metallopeptidase 2)
- Mmp3 (matrix metallopeptidase 3)
- Mmp9 (matrix metallopeptidase 9)
- Msh2 (mutS homolog 2)
- Nos3 (nitric oxide synthase 3)
- Pagr1 (Paxip1-associated glutamate-rich protein 1)
- Pbx3 (PBX homeobox 3)
- Psmb9 (proteasome 20S subunit beta 9)
- Ptch1 (patched 1)
- Ptger2 (prostaglandin E receptor 2)
- Ptger3 (prostaglandin E receptor 3)
- Ptger4 (prostaglandin E receptor 4)
- Ptges (prostaglandin E synthase)
- Ptgs1 (prostaglandin-endoperoxide synthase 1)
- Ptgs2 (prostaglandin-endoperoxide synthase 2)
- Ptprt (protein tyrosine phosphatase, receptor type, T)
- Rictor (RPTOR independent companion of MTOR, complex 2)
- Rnf6 (ring finger protein 6)
- Runx1 (RUNX family transcription factor 1)
- Runx2 (RUNX family transcription factor 2)
- Runx3 (RUNX family transcription factor 3)
- Setd5 (SET domain containing 5)
- Slc16a10 (solute carrier family 16 member 10)
- Slc1a5 (solute carrier family 1 member 5)
- Slc22a18 (solute carrier family 22, member 18)
- Smo (smoothened, frizzled class receptor)
- Socs1 (suppressor of cytokine signaling 1)
- Sod2 (superoxide dismutase 2)
- Spen (spen family transcriptional repressor)
- Sult1a1 (sulfotransferase family 1A member 1)
- Tap1 (transporter 1, ATP binding cassette subfamily B member)
- Tap2 (transporter 2, ATP binding cassette subfamily B member)
- Tert (telomerase reverse transcriptase)
- Tet2 (tet methylcytosine dioxygenase 2)
- Tet3 (tet methylcytosine dioxygenase 3)
- Tgfbr2 (transforming growth factor, beta receptor 2)
- Tnfaip3 (TNF alpha induced protein 3)
- Tnfrsf10b (TNF receptor superfamily member 10b)
- Tp53 (tumor protein p53)
- Vdr (vitamin D receptor)
- Wrap53 (WD repeat containing, antisense to TP53)
- Wwox (WW domain-containing oxidoreductase)
- Xpo1 (exportin 1)
- Xrcc1 (X-ray repair cross complementing 1)
